# MP_ABSENT_SUPERIOR_CERVICAL_GANGLION

Organism: Mus musculus
Source: MSigDB 2026.2.Mm, Mammalian Phenotype Ontology

lack of the group of neurons that is the largest of the sympathetic trunk; normally lies at the base of the skull and innervates the head and neck

Members (9):
Rpgrip1l, Ngf, Brd2, H13, Gfra3, Smg9, Ret, Morc2a, Actn4

Exact source: MP:0001014
